# Notalgia paresthetica

Organism: Homo sapiens
Source: Enrichr library Rare Diseases AutoRIF ARCHS4 Predictions
Set type: genes associated with a disease
Resource: https://amp.pharm.mssm.edu/geneshot/

Genes (200):
A1CF, A2M, AADAC, ABCB11, ABCB4, ABCC2, ABCG5, ABCG8, ACOT12, ACOX2, ACSM2A, ACSM2B, ACSM5, ADH1A, ADH1B, ADH1C, ADH4, ADH6, AFM, AGT, AGXT, AGXT2, AHSG, AKR1C4, ALB,
ALDH4A1, AMBP, AMDHD1, ANG, ANGPTL3, AOX1, APCS, APOA2, APOA5, APOB, APOC1, APOC2, APOC3, APOC4-APOC2, APOF, APOH, ARG1, ASGR1, ASGR2, ATRN, BAAT, BHMT2, C1S, C2, C2orf72,
C3, C3P1, C4A, C4B, C4BPA, C4B_2, C8A, C8B, C9, CES1, CFB, CFH, CFHR1, CFHR2, CFHR3, CFHR4, CFHR5, CFI, CHRD, CP, CPB2, CYP2B6, CYP2C19, CYP2C8, CYP2C9,
CYP2D6, CYP2E1, CYP4A11, CYP4A22, CYP8B1, DMGDH, DPYS, EHHADH, EPHX1, F11, F12, F13B, F2, F5, F7, F9, FCN2, FGA, FGB, FGG, FGL1, FMO3, FMO5, FTCD, G6PC1,
GBP7, GC, GCKR, GJB1, GLUD1, GLYAT, GLYCTK, GNAT1, GNMT, GYS2, HAO1, HAO2, HGD, HGFAC, HLF, HP, HPD, HPN, HPR, HPX, HRG, HSD17B6, HYAL1, INHBC, ITIH1,
ITIH2, ITIH3, ITIH4, KNG1, LPA, LRG1, MAOB, MASP2, MAT1A, MBL2, MLXIPL, MST1, MST1P2, MTND4P20, NR1H4, NR1I2, OGDHL, OIT3, ORM1, ORM2, OTC, PAH, PC, PCK1, PCSK6,
PGLYRP2, PIPOX, PLG, PLGLB2, PON1, POR, PROC, PRODH2, PROS1, RGN, RP11-35N6.6, RP4-608O15.3, RP5-966M1.6, SAA4, SEC16B, SERPINA1, SERPINA10, SERPINA11, SERPINA3, SERPINA4, SERPINA5, SERPINA7, SERPINC1, SERPIND1, SERPINF2,
SLC10A1, SLC13A5, SLC17A2, SLC22A1, SLC22A10, SLC22A7, SLC25A47, SLC2A2, SLC38A3, SLC39A14, SLCO1B1, SULT2A1, TAT, TDO2, TF, TMT1A, UGT1A1, UGT1A3, UGT1A4, UGT1A9, UGT2B10, UGT2B4, UGT2B7, UROC1, VTN
